TGFBI (Homo sapiens): relations recorded in curated interaction databases

TGFBI interacts with A2M (HPRD) [PMID 10681572]; CFTR (IntAct) [PMID 31324722]; COL1A1 (HPRD) [PMID 12034705]; COL1A2 (HPRD) [PMID 12034705]; COL2A1 (HPRD) [PMID 9061001]; COL4A1 (HPRD) [PMID 11867580]; COL4A2 (HPRD) [PMID 11867580]; COL4A3 (HPRD) [PMID 11867580]; COL4A4 (HPRD) [PMID 11867580]; FAM9B (IntAct/BioGRID) [PMID 25416956]; FBXL17 (BioGRID) [PMID 31560077]; FN1 (BioGRID/HPRD) [PMID 11867580, 12034705]; HNRNPA1L2 (BioGRID) [PMID 33961781]; ITGB2 (IntAct) [PMID 18083624]; KIF13B (BioGRID) [PMID 33961781]; LINC00632 (BioGRID) [PMID 36527092]; LINC01554 (BioGRID) [PMID 30809309]; MMP9 (BioGRID) [PMID 23019342]; POSTN (IntAct) [PMID 19478074]; S100P (IntAct/BioGRID) [PMID 32296183]; SNX27 (BioGRID) [PMID 34315543]; SPARC (BioGRID) [PMID 23019342]; TGOLN2 (BioGRID) [PMID 35696571].
TGFBI is in a complex with BACH1 (CORUM) [PMID 16101586]; ERCC3 (CORUM) [PMID 16101586]; GJB6 (CORUM) [PMID 16101586]; KLF10 (CORUM) [PMID 16101586]; MXI1 (CORUM) [PMID 16101586]; PSMC3 (CORUM) [PMID 16101586]; SMAD9 (CORUM) [PMID 16101586].